Relations of Homo sapiens CIDECP1 in curated interaction databases, through Pathway Commons

CIDECP1 interacts with HNRNPL (BioGRID) [PMID 28611215].